Organism: Homo sapiens
Source: Harmonizome dataset NURSA Protein-Protein Interactions
Set type: interacting protein
Association: protein-protein associations by co-occurrence of proteins in complexes recovered using IP-MS
Measurement: protein complex by immuno-precipitation followed by mass spectrometry

Genes (1):
ATP5F1B

Set: SLC25A3
solute carrier family 25 (mitochondrial carrier; phosphate carrier), member 3. The protein encoded by this gene catalyzes the transport of phosphate into the mitochondrial matrix, either by proton cotransport or in exchange for hydroxyl ions. The protein contains three related segments arranged in tandem which are related to those found in other characterized members of the mitochondrial carrier family. Both the N-terminal and C-terminal regions of this protein protrude toward the cytosol. Multiple alternatively spliced transcript variants have been isolated. [provided by RefSeq, Jul 2008] (NCBI Entrez Gene Database, 5250)
Link: http://www.ncbi.nlm.nih.gov/gene/5250
